Disease: Endophthalmitis
Species: Homo sapiens
Database: DisGeNET, all sources
UMLS: C0014236
Class: Disease or Syndrome

Score 0.1 to 0.3 (5):
TNF, FAS, IFNG, IL1B, SLPI

Score below 0.1, mostly text-mined (17):
VEGFA, PRF1, TLR2, TLR4, HMGB1, IL6, IL10, INSRR, MYD88, CCL18, PER2, EFS, CUL9, NTM, CARD9, TRIM69, TICAM1
